Set: LPA(16:0/0:0)
Species: Homo sapiens
Database: Harmonizome dataset HMDB Metabolites of Enzymes
Link: http://www.hmdb.ca/metabolites/HMDB07853
Set type: metabolite
Association: protein-metabolite associations by manual literature curation
Measurement: association by literature curation

Genes (41):
- LPAR2 (lysophosphatidic acid receptor 2)
- LPAR6 (lysophosphatidic acid receptor 6)
- DGKI (diacylglycerol kinase iota)
- LPCAT2 (lysophosphatidylcholine acyltransferase 2)
- LIPH (lipase H)
- PLPPR4 (phospholipid phosphatase related 4)
- PLPP3 (phospholipid phosphatase 3)
- PTK2B (protein tyrosine kinase 2 beta)
- LCLAT1 (lysocardiolipin acyltransferase 1)
- PTK2 (protein tyrosine kinase 2)
- CDS1 (CDP-diacylglycerol synthase 1)
- LPAR4 (lysophosphatidic acid receptor 4)
- AGK (acylglycerol kinase)
- LPCAT4 (lysophosphatidylcholine acyltransferase 4)
- ACP6 (acid phosphatase 6, lysophosphatidic)
- GPAT4 (glycerol-3-phosphate acyltransferase 4)
- AGPAT2 (1-acylglycerol-3-phosphate O-acyltransferase 2)
- DGKD (diacylglycerol kinase delta)
- DGKQ (diacylglycerol kinase theta)
- PLD2 (phospholipase D2)
- AGPAT4 (1-acylglycerol-3-phosphate O-acyltransferase 4)
- DGKE (diacylglycerol kinase epsilon)
- DGKH (diacylglycerol kinase eta)
- GPLD1 (glycosylphosphatidylinositol specific phospholipase D1)
- PLPP1 (phospholipid phosphatase 1)
- LPGAT1 (lysophosphatidylglycerol acyltransferase 1)
- LPAR3 (lysophosphatidic acid receptor 3)
- PLPP2 (phospholipid phosphatase 2)
- LPAR5 (lysophosphatidic acid receptor 5)
- DGKA (diacylglycerol kinase alpha)
- LPAR1 (lysophosphatidic acid receptor 1)
- AGPAT1 (1-acylglycerol-3-phosphate O-acyltransferase 1)
- LIPI (lipase I)
- LPCAT1 (lysophosphatidylcholine acyltransferase 1)
- ENPP2 (ectonucleotide pyrophosphatase/phosphodiesterase 2)
- GPAT3 (glycerol-3-phosphate acyltransferase 3)
- DGKB (diacylglycerol kinase beta)
- AGPAT5 (1-acylglycerol-3-phosphate O-acyltransferase 5)
- AGPAT3 (1-acylglycerol-3-phosphate O-acyltransferase 3)
- CDS2 (CDP-diacylglycerol synthase 2)
- DGKZ (diacylglycerol kinase zeta)
